ajuba
Danio rerio, FishEnrichr library GO Biological Process 2018

Set type: genes annotated to a Gene Ontology biological process

Genes (53):
cops2, cry2, crsp7, scrt1a, si:dkey-33g10, scrt1b, scrt2, znf341, cxxc1a, kat6a, mtdha, nono, gclc, sall4, tcf7, si:dkey-29b11, phf12b, si:ch211-15d5, six7, six5, riox1, bptf, fosab, sap30l, cipcb,
kat5a, fosaa, phf12a, cxxc1b, si:ch211-173p18, mavs, pparab, LOC563292, sox1b, hnf1bb, si:ch73-302a13, sfr1, si:dkey-23i12, foxn4, med30, tada1, med31, pparaa, six9, kat6b, sox1a, hnf1a, sfpq, kat5b, si:ch73-109d9,
cipca, lyl1, med1l
